# Galloway-Mowat syndrome 2

Organism: Saccharomyces cerevisiae S288C
Source: Alliance of Genome Resources disease annotations
Evidence codes: IEA electronic annotation

A Galloway-Mowat syndrome that has material basis in hemizygous mutation in the LAGE3 gene on chromosome Xq28.

Associated genes (1):
- PCC1 (chromatin DNA-binding EKC/KEOPS complex subunit PCC1): implicated via orthology, IEA based on LAGE3 (Hsa)

Identifier: DOID:0080244
Synonyms: Galloway-Mowat syndrome 2, X-linked; GAMOS2; LAGE3-RELATED CONDITION
Parent terms: is a X-linked recessive disease; is a Galloway-Mowat syndrome
